Organism: Mus musculus
Source: miEAA, GO Annotations indirect mature

microRNAs (30):
- mmu-miR-29b-1-5p
- mmu-miR-466i-5p
- mmu-miR-31-5p
- mmu-miR-2136
- mmu-miR-182-5p
- mmu-let-7b-5p
- mmu-miR-199a-3p
- mmu-miR-149-5p
- mmu-miR-466l-5p
- mmu-miR-145a-5p
- mmu-miR-466d-5p
- mmu-miR-23b-3p
- mmu-miR-210-3p
- mmu-miR-214-3p
- mmu-miR-1a-3p
- mmu-miR-26a-5p
- mmu-miR-342-5p
- mmu-miR-324-3p
- mmu-miR-335-3p
- mmu-miR-495-3p
- mmu-miR-199a-5p
- mmu-miR-150-5p
- mmu-miR-709
- mmu-miR-200a-3p
- mmu-miR-466k
- mmu-miR-23a-3p
- mmu-miR-141-3p
- mmu-miR-101a-3p
- mmu-miR-155-5p
- mmu-miR-1192

microRNA set: activation-induced cell death of T cells (GO:0006924)
